Gene set: hsa-miR-548ah
Species: Homo sapiens
Database: Harmonizome dataset TargetScan Predicted Conserved microRNA Targets
Link: http://www.targetscan.org/cgi-bin/targetscan/vert_70/targetscan.cgi?mirg=hsa-miR-548ah
Set type: microRNA
Association: target gene-microRNA associations predicted using conserved miRNA seed sequences
Measurement: association by computational motif search

Genes (865):
GABRR1, LRFN5, GMDS, SLC39A8, GMPR, SLC24A2, MED17, SETD2, DNAJA4, ZFYVE21, FBXL3, FOXJ3, EIF4A2, NPAT, PIGG, CCSAP, TES, NFE2L2, SLC31A2, IFRD2, PWWP2B, LEPROT, MPDZ, GPR137B, MARS1,
MAP3K20, CDC25A, GCOM1, BTG2, MTMR2, PPP1R3C, RRAS2, PLPPR5, FNBP4, ILDR1, AMPD3, COIL, PRKD3, NAIF1, SLC36A1, TBC1D9, ITGBL1, LRRK1, LITAF, ACSL1, MAGOHB, NBEAL1, TENT5C, USP21, EFL1,
TRPC1, TDP1, CKAP2, AGO1, MYCN, LRP12, ATL1, NPNT, BTG1, SERPINE1, CSTF2T, RAB3B, MYLIP, MARK3, MFAP3L, IRF2BPL, ANKRD11, KCNA1, CCDC122, U2SURP, REV3L, FZD1, TIMP3, VASP, ELAVL2,
AP3D1, AKAP11, ZNF704, KCNE4, CITED4, UBR1, CHUK, SH3BP4, DPP8, FUBP1, EPAS1, TPM4, SCN8A, PRDM12, RYK, C5orf63, PARP8, KLC4, NRG3, MARCHF6, ZCCHC8, SMOC2, ADGRB3, TNRC6B, EIF4G3,
CERS5, ADGRL3, UBE2QL1, GXYLT1, SMARCA5, FAM168A, PMAIP1, MAPRE3, SMAD4, GPC4, SBSPON, TPPP, NASP, SLCO4C1, HOXA2, SLAIN2, YY1, YAF2, CNEP1R1, MBTPS1, UBE2D1, ZNF740, ITGB1, KMT5B, FZD4,
AREG, DPH6, GOSR1, DNAAF9, RBBP6, BMPR2, VSTM2A, CLASP1, SLC35A1, RAB5C, MCM9, FOXG1, SMAD2, SALL1, STK17A, TACC2, CEP44, CCDC198, TBX21, ABI2, LYSMD4, MSANTD4, RARB, NIBAN2, SAMD10,
SYT1, FAM76B, PRKAR2B, RAB5B, NCOA1, MRTFB, COQ10B, CDCA4, RBM4, VASH2, RBM14-RBM4, NRIP1, PUS10, GNAO1, IRS1, RANBP2, TBC1D15, GNRHR, PDCD10, EHD3, KANK2, G2E3, TBC1D8B, VGLL2, MOSPD1,
MED13, RAB11A, NEUROD1, SLC35F1, TNFAIP8, NETO1, LSM12, IDH1, SYNPO2, RRAGD, STIM2, C2, RTL4, TSKU, CERS2, DESI2, SPAG9, PRICKLE2, AICDA, TMEM9B, NOX4, TLK2, HOATZ, ZNF280B, OSBPL10,
STX11, ANO6, FURIN, PPP1R13B, ADAMTS5, YTHDC1, ADAMTS4, TLR4, NLK, PTGFRN, YWHAQ, SYT6, AFDN, S1PR1, SNCA, ERLIN2, RUNX1, ZBTB46, GRB10, WFDC5, PDS5A, MRPS25, STC2, RNF216, SVIL,
ASAH1, SLC41A1, STRN, FLRT3, NTRK3, RAB39B, SHC4, RBM15B, UBE3A, SMARCC1, TRIM68, AEBP2, WDCP, CREB5, EIF4A1, MTF1, GPR3, STRIP2, ANK3, RPS6KA4, TMED5, CD200, MAPK1IP1L, CCND1, EP300,
PLEKHH2, LAMA3, KCNQ4, PPP1R1A, PDE4B, TSC1, RNF168, SMG1, HIPK3, RIMS2, F3, FGD4, TMEM168, SGTB, KALRN, FJX1, ABHD4, ABAT, DDHD1, EN2, PTP4A1, FBN1, MEF2A, FSTL4, INTS5,
GAREM1, CDH24, SH3GLB2, PPM1E, RB1, PRDM8, CHMP1B, RNF13, TAOK3, SEC16B, RAB11FIP5, ISM2, SYNCRIP, SEMA4B, HDAC4, MKNK1, PTPN4, DUSP2, TRPM7, ARPP19, BTG3, STRBP, PKD2, TNFAIP3, TOMM22,
LAT, TBC1D8, HSPA8, PRUNE1, STRN3, CCL1, BECN1, TOX, TMPO, SLC39A9, SEMA7A, MASTL, ZNFX1, ZC3H6, SLC11A2, RNF169, ZFYVE9, ATG16L1, RNF4, CRPPA, RBFOX3, FBXO48, TRAPPC14, ITGB8, ASB8,
SSH2, KCNH4, TGFBR2, CEP97, E2F5, SMURF1, PPP2R3A, SNRPN, RSRP1, ZBTB18, FZD3, ABHD2, CAMSAP1, UNC80, DENND5B, EPHA4, ZNF410, PRR5, SLC9A6, KCNK10, DDIAS, CHRM2, PPP1R3B, PRRG1, WIZ,
MAF1, NKIRAS1, FRMD6, ZC3H7B, MTMR9, HUNK, PBX3, USP9X, PLEKHA3, TRIOBP, MKNK2, SYN1, KIF23, ANKIB1, HBP1, TRIP11, PFKP, FYCO1, JPT1, TBX2, EZH1, MYF5, CYB561D1, PTPRJ, ANGEL2,
HUWE1, AAK1, TRIM33, RGMB, IRF9, ACTR1A, NAGK, NPEPL1, AHNAK, UBASH3B, CD69, CRY2, ZFYVE26, SLC24A4, DERL2, ARL1, RALGAPB, TSC22D2, CCNE2, SATB2, ADRA2A, KCNH1, VSX1, NHS, ADGRD1,
EMSY, RGMA, OSBPL6, SEC23IP, ANKRD9, CDC37L1, PPM1K, ZNF148, ARHGAP26, BMP2, DOCK4, USP46, SACS, COPS2, PCBP2, ENPP5, SIRT6, LPP, RASD1, OTUD3, TP73, CPPED1, RASL11B, ST6GALNAC3, PDGFRA,
GSK3B, FBXL5, CCNG2, PPP3CA, PTBP1, MBD5, PTGR3, MIMS1, FAM13C, FZD7, KDELR2, ANKRD52, YPEL2, ATP1A2, IRAG1, RYBP, MFN2, TRIM36, PPP3R1, ATL3, EPC2, BTBD10, EPB41L5, DENND6A, ABHD5,
UNK, OXR1, FBXO21, NUP35, BAMBI, ADAMTS3, ACVR1B, VCL, AP2B1, ADARB1, CROT, LRCH1, MED12L, CALD1, XPO5, VASH1, EBF3, ATP6V0D1, ST8SIA2, GUCY1A1, ARHGEF10, FAM117B, ETV1, MED18, MAP3K5,
POLR3G, MINK1, APCDD1, BRINP2, TNKS2, GMNC, TAOK2, BCL2L11, VANGL1, LIMA1, SLC16A6, TRIM2, MAP3K2, RHOC, GPC6, ARL6IP5, NRIP3, IRX6, EXT2, CMTR2, CLIP2, GNB5, TRIM3, ZFPM2, PURB,
CEP120, FAM219B, COX7A2L, SLC22A23, RORA, PTPN3, EGLN3, C2CD2, MARCHF8, ARHGEF6, MAP3K21, ZFAND3, AP1S2, HAPSTR1, C3orf38, EFCAB14, CNGA1, DNAJB5, KPNA3, BRMS1L, TMEM64, TRIP10, ZFAND4, SAMD12, TRPV6,
DRD1, MAP7D2, MGLL, SPPL3, OSM, NPTX1, FGD5, RCOR1, SLC2A4, PPARD, RGL1, ATXN7L1, NKX2-2, PPP2CA, SIK1, GPR137C, PEX5L, CAMSAP2, XIAP, NIBAN1, DTHD1, RRM2, WDR37, TTC39C, HLF,
KIF3B, DNAJC8, MCL1, CD274, EGLN1, MBD2, TMX3, FGF12, ZBTB9, POU3F1, CMTR1, OSR1, SNRK, RETREG2, TRAPPC10, ZNF2, SYTL4, CTSA, ZFY, DYRK1A, SNX8, ST6GALNAC6, USP24, OTUD4, RAB1A,
ITPRIPL2, REST, ZBTB33, SLC16A9, PHAF1, CXCL8, TXNIP, CACNA1C, CD28, NEURL1B, HEG1, CDC23, TBC1D20, TP53INP1, PTGDR, ASB4, PKD1, MMP24, WFS1, TANC1, MAPT, SLC33A1, RAP2C, IPMK, LIMK1,
CDC40, UBE2J1, ADAM9, CC2D1A, ABCA1, KLHL28, RORC, PPP1R15B, IPO5, EGR2, ZCCHC17, NCOA3, MTSS2, ARHGEF11, NANOS1, STK38, ULK1, SYT7, PAFAH2, VGLL4, FAT4, NTN4, KLF11, USP54, PHIP,
ARSJ, GJA3, PURA, PRDM2, IL17RD, CORO2B, OSBPL5, IKZF2, CTXN2, MIDN, ANKRD13C, MTFMT, SLC17A7, ZFHX4, CAMTA1, LARP1, IKZF4, GIGYF1, CAPN15, B4GALNT1, NKTR, IGF1R, ATG2B, ACVR2B, MAP7,
SESTD1, TENT5B, USP45, SRPK2, TMEM167A, IQSEC2, GDAP1L1, DLC1, SUFU, KAZN, KIAA1671, BHLHE41, CELF2, FRS2, ERC1, SQSTM1, GRB2, SRCIN1, CAMK2N2, SLC16A2, GRAMD1A, CAV2, FAM13A, HELZ, USP6,
TMEM25, TUSC2, RAPH1, ZNF512B, FOXJ2, MYCL, RUNX1T1, UGDH, ATG14, CCDC71L, SNX16, ARHGEF18, ZBTB4, DCUN1D5, SLC2A3, WNK1, CCSER2, TMBIM6, MAPK1, ORMDL3, STK11, DACT3, DIP2C, AGTR2, NBL1,
EGR3, MICOS10-NBL1, ATXN1, PRKAA2, ATXN1L, CRK, LDLRAP1, NUFIP2, PHF19, NHLRC3, TBC1D17, ZDHHC1, APPL1, USP32, AGFG2, IGF2BP1, UBE3C, TMEM127, DPYSL5, FZD5, RASSF3, LRP8, TSPYL1, ETS1, CCNT2,
KLHL31, MAP2K4, ZC2HC1A, EIF4H, METTL8, ABCG4, CCDC6, RETREG3, RNF2, SFXN5, IL6ST, SH3PXD2A, ELOA, ITGA4, ZIC1, DSTYK, MON2, MYT1L, FBXO28, DMD, RBL2, KDM2A, MLLT6, DENND11, ZFP91,
EEIG1, ADARB2, LRATD2, DNAJC27, GABBR2, ABCA5, WNT5A, NEDD4L, CSRNP3, CA12, ATG7, CNGB3, CC2D1B, SLC48A1, BTBD9, ST8SIA1, GNG12, IQSEC1, CLCN5, MIER2, CRTC3, PDLIM5, ZBTB7A, RAPGEF1, AFF4,
FEM1C, CNOT6L, POLR2F, YOD1, ANKRD33B, OSTM1, PLXNA1, SFMBT2, PAFAH1B1, TMEM170B, TADA2B, RAB8B, HOOK3, PDK3, MAP3K13, NFAT5, PPM1A, SIRPA, LIN28B, CREBRF, DZIP1, AQP4, MYO5B, L2HGDH, PCMTD1,
SLC30A7, DNAL1, UNC5C, LIF, CCDC50, ZBTB47, NAPEPLD, AFG2A, MIER3, KCNJ10, LYPD6, SERBP1, ZBTB8A, NACC2, SEMA5A, BRWD3, ANKRD28, SERTAD2, MKLN1, REPS2, PRP4K, C3orf70, EIF5, RAB11FIP1, SLC5A3,
TMEM135, BCL11B, STYX, SAR1B, ANTXR2, VAPA, ATP11A, AKAP13, KIAA0232, THRB, HS6ST3, WNK3, LUZP1, PPARA, MEF2C, STK17B, TANC2, GDF11, KPNA4, TTPAL, USF3, MCF2L, BNC2, ARHGAP35, DLGAP2,
XYLT1, RFT1, ZDHHC21, FOXN3, ZMAT3, CREB1, SGCB, RBSN, SLC22A15, PTAR1, FNDC3B, SMIM12, CNTN2, SUSD6, NTN1
